blood vessel maturation
Xenopus tropicalis, Gene Ontology annotations

A developmental process, independent of morphogenetic (shape) change, that is required for a blood vessel to attain its fully functional state.

Identifier: GO:0001955
Parent terms: is a anatomical structure maturation; part of blood vessel development
Aspect: biological process
Evidence codes: IBA biological aspect of ancestor

Genes annotated directly (1):
- reck (reversion-inducing-cysteine-rich protein with kazal motifs): involved in, IBA
